# posteromedial visual area, layer 6a

Organism: Mus musculus (genes given as human orthologs)
Source: Harmonizome dataset Allen Brain Atlas Adult Mouse Brain Tissue Gene Expression Profiles
Set type: tissue
Association: gene-tissue associations by differential expression of gene across tissues
Measurement: gene expression by in situ hybridization

High expression (487):
ZRANB3, GLP2R, KCNMB3, TMEM217, MYBL1, ADNP, FGF5, TAB3, GALE, ZNF569, CERCAM, OR6F1, PTPN20, DNAI2, DMRT2, ZNF606, CCN1, PAMR1, TOGARAM1, PDLIM1, TRIM38, IL23A, PRR16, MAPK10, VPS13A,
RDM1, NOP53, GALNT7, USP43, CENPB, PDE3B, TRIB1, KRT6B, FPR2, SIX6, CABCOCO1, SCAMP5, CCDC182, PHF21B, LRRC19, H2BC18, KIF20A, TANC2, DHH, HOXC10, LPAR5, GPI, CDH12, IQGAP3, MTO1,
PROCR, FMO2, SUN1, MROH9, ATP12A, PCDHA12, TESMIN, KLF9, ARC, IRAK1BP1, HAUS7, EID1, C3AR1, FRMD6, OR2T1, TNRC6B, KLF15, RTBDN, HSF1, ELL2, ENAM, NECAP2, LAMC2, CMIP, LRCOL1,
BTBD8, UBE2I, CBX1, ADNP2, HP1BP3, GPR15, ALDOA, SRP68, ABRAXAS1, SNCB, IL18R1, IL38, BRINP3, HMGCR, MITD1, TDRD1, TRMT44, PITX3, C14orf93, LRATD2, ATP1A1, PFKM, ARF1, C1orf56, PER1,
CSTA, PCDHA9, ARHGAP17, MTERF2, USP2, HUS1B, FMR1, LOC102723903, ARFIP2, TMEM240, YPEL3, PKNOX2, CEP128, COL5A1, DYNC2I1, CACTIN, SLC10A1, NR4A3, PHAF1, DTD2, CXADR, IREB2, RBIS, R3HDM2, ZDHHC16,
GRAMD1B, POLR2C, CFI, CYP2C18, MED14, KLRG2, ASAP1, PQBP1, FCAMR, GADD45B, PIM3, STEEP1, SLAMF6, CFAP184, TUSC1, IER5, ACOT9, PCDHB4, SOX18, SLC60A1, ADAMTS9, ACOT1, AK2, MEF2D, PPME1,
LRG1, TCAP, UPB1, TNFRSF13C, PPP1R12A, VIPR1, SART1, SPATA2, TMEM139, RAC2, KCNIP3, SCN1B, PEX11A, GJD3, SF3B1, DUSP3, CDH19, TAS2R13, MYLIP, SAA2-SAA4, IL4R, PSD3, TBR1, POLR2G, MYL4,
GALR3, KLHDC3, ARL13B, SEH1L, PSMC3IP, NMD3, TMEM82, DOC2A, CDC42BPG, SULT2B1, RAB11FIP4, SH3BP5L, BHLHE40, FBRSL1, SUMO2, SPTBN4, RPSA, VGLL4, ETV2, OSER1, DENND5B, RELL1, SMYD5, EXD2, UBE2W,
KHDRBS3, KCNH5, RIPOR3, GSC2, TNFSF15, RAB3A, RBL1, NCALD, POU4F2, SMNDC1, PLCL2, ABCG8, METTL6, TMEM236, PPID, APBA2, SYPL2, DUSP6, SSTR4, TMEM44, MGRN1, CNKSR1, DIO2, SPAG5, SATB1,
H2AC4, TMEM81, CCDC39, SCN9A, POLR2E, PBK, PCDHA3, PTPRE, TLE4, CORO1A, CD34, ROBO3, CHRNG, GDF7, RLN3, RAB6B, IGFN1, CNTN3, AK8, GATD1, RBM48, FAM180A, TRDMT1, POLR2H, ARFGEF1,
FOS, CLEC4M, SACK1A, MSRB1, FEZF2, NEU3, BHLHA9, DOK5, KRT77, TMOD4, POP7, DLL4, HKDC1, PIP5K1C, CDIPT, APBB1IP, CST6, IGFALS, RUMY1, EFR3A, EGR2, NFIX, PLEKHG5, INTS7, AIPL1,
MADD, ETV5, C6orf120, RSF1, UBTD2, NPTX2, PKHD1L1, SH3GL2, ANTXR2, SEMA3E, ENGASE, FDX1, UNC50, NUP160, TMEM178A, EGR3, CAMK2A, OSBPL10, SNRNP25, PIK3R1, TG, WNK4, PAK5, TICAM2, GLT8D2,
DKK3, CYP24A1, SLC14A2, C6orf163, SCN2A, KBTBD2, CCDC80, WDR11, CCDC27, MRPL48, OTX1, MEIS3, CDKL5, EPHB6, IGSF9B, GNG12, CDCA3, RGS12, MALL, MAN1C1, TRIM54, POLD3, GGA2, TDRD9, CYB561,
AKR1C3, TRPA1, RHOBTB1, PIGH, IRF2, SACK1F, ACTR1B, PPP1R18, ZSCAN5B, GXYLT2, STRN4, RORB, MNT, VGF, ZNF426, FGF4, DHX16, LIMCH1, RHBDL2, FOSB, COX20, RXRG, CUX2, PTK2, E2F8,
COQ10B, TRIO, ABCB6, KRT80, FBLN2, TTBK1, ZNF655, HSD17B6, DHRS9, TRIM47, UNC13A, TBC1D24, DCTN6, JCAD, RHPN2, PHF24, DCTN5, DCLK1, ITPRID1, ZNF471, NRN1, FGG, RPE65, HEATR5A, GNL1,
AIFM1, TAF9, MRGPRX1, DDX50, TMEM200A, RPH3AL, ADAMTS7, RNF212, DNM1L, DSG1, GRIA2, CCDC90B, WBP11, ATP2B1, MECP2, FGF8, VSIG4, MYL1, CSMD1, NHERF4, THAP7, GPAM, GADD45G, TBC1D32, PEX10,
KCTD17, TOX, CSRNP3, DSC3, HHIPL1, LPCAT4, STK40, TBC1D30, HS6ST3, PCDHGA4, INTS15, C6orf141, NPNT, PGAM5, SPRED2, ACVR1B, ZNF641, CSRP3, ZNF322, MAP3K5, CDC26, GALNT9, CCDC166, CYFIP2, HERC4,
KDELR1, CDC25B, PSMB3, DDX42, H1-6, TMEM167B, CHRM4, RPP25, DIAPH3, ZFAND4, PIK3R6, RNF20, OR2B11, IL20RB, WDR82, ABCB4, RAB28, PTGES3L, LINGO1, ZFP2, SHB, PCDHA10, ARFIP1, DCAF6, NR4A1,
PCDHB12, CWF19L2, MEOX1, ADGRV1, SYN1, SLC39A2, RNF126, EIF3C, SHISA4, MED1, RFX4, FPGT, BMERB1, ARHGAP1, RXFP1, DMTN, SH3RF3, ITGA5, DPP10, LRIG3, ID2, HOXD12, PRAP1, C16orf90, INTS13,
SLC15A1, DEPDC1, LY6E, KIAA0825, SLC4A10, PPM1H, TTPAL, TLX1, FADD, CCDC12, ADPGK, KLC3

Low expression (496):
C14orf39, CNOT6, WDR55, LRRC27, KRTCAP2, ADAM28, MROH6, SCPEP1, GRHL2, BBOX1, MTRF1L, KPNA7, C12orf56, GLO1, GSTM2, GKAP1, SHQ1, STKLD1, GEMIN5, LSM2, PDGFRL, ACCS, ERI1, DCK, MAP3K19,
FBXO17, CD74, RIOK1, CALR3, NMU, HPSE2, UGT2B28, C16orf54, SPAG6, PDK4, LRRC43, NRROS, CD5L, DDX60, PAX2, TRMT11, MEPCE, LRMDA, ZNF780A, UGT1A4, ZC2HC1C, TRMT1L, PPIH, RHBDF2, MYOM2,
PIK3AP1, PRELID3B, AVPR2, SLC6A19, EML6, SERPINA5, ADI1, KCTD21, MOGAT2, C11orf97, RPP21, ANKRD2, POLR3E, CYP2E1, GARIN5A, LOX, CXCL10, NIPAL4, DNAJC1, HMGA1, FOSL1, SKAP1, MRPS22, TMPRSS5, RASSF2,
SARNP, UBL4A, FBXL4, VPS11, ESRP1, APOC2, TCF15, TSSK1B, AAR2, KCNG2, CREB3L1, EMG1, BORA, TMEM128, GTF3C5, GINS3, MOSPD1, TMEM171, GSAP, ABCG2, TMC4, CIB4, RPP30, TAF7L, ZNG1A,
UNC119, CES5A, FHAD1, NEK5, KIF26B, NMB, CD300LG, SERPINA3, LSM10, ART4, PIK3R4, EIF3F, CMC2, HOXC13, VPS50, FASTKD4, USP18, KDM5D, RCBTB2, FASTKD2, TXNDC5, GPR62, HAS1, FKBP11, GCH1,
SLC26A5, TFAP2E, NPBWR1, CLEC10A, NDUFAF1, LRRC49, ASPM, SCARA5, LMX1A, CASP14, STK32A, SPO11, PPCDC, MCUR1, BPHL, GPRC5B, ACAA2, METTL26, SGPP1, TMEM52, NOC3L, CNIH1, NUPR1, TCN2, MCM2,
MIA2, PLBD1, AKAP8, SULT1C3, TMEM79, C20orf96, LOC100505767, PIGV, CNTLN, RFK, BET1, MTR, ARHGAP22, PECR, PLG, ERICH6B, RPL7L1, RTL4, SLC25A17, SLC16A9, YTHDF2, ENKUR, RNASEH2A, ANAPC13, KCTD9,
INSL5, TXNRD3, SLC51A, RNF223, ITPKB, CAPZA1, ABHD4, CASKIN2, AQP7, ICAM1, MGARP, ECH1, TOP3B, DERA, GPR156, CEP120, ISCU, NDST4, B3GALT5, MYO3B, ABCA2, UBLCP1, PTPMT1, PCMTD1, PIGF,
MYLK, NGDN, MIP, SLC45A2, RALA, DNAJB4, POU4F3, PDE8A, SH2D1B, FXR1, MICALL2, USP39, TAS2R38, TBCD, IDNK, THAP2, HEPHL1, BSG, LYSMD3, SNED1, AMPD3, OSTC, PHB1, CDKN2A, CR2,
ARF6, UBE2Q2, IDH2, GPX2, DTD1, PRKDC, NUCB1, MMP9, LTBP1, CTLA4, DIS3L, ACADSB, ADAD2, FGB, GLI1, TBX15, PSTPIP1, AXIN1, METTL15, SSR1, DBI, SUPT3H, AIF1L, TMPO, ZNF23,
TMEM247, SRBD1, FAM117A, RUFY4, IFIT1, BCL2L12, WDR46, LARP7, PLEKHF2, MTTP, ARL14, RORC, MKRN1, PPP1R27, EXD1, GPR37, CACNB2, AXL, EMILIN2, GTF2I, SNAPC2, ATP6AP1, VAV1, RFXANK, RTN4IP1,
PCBP3, TKT, TCTA, POLR2B, NOTCH4, METTL21A, DDC, OR7C1, AP4M1, RPS13, IFNK, HCN3, LGR5, TRAM2, TAS2R1, FAM174C, ATP2C2, MRPS21, TNIP3, DNAJC19, ADAM32, TIMCC, IFT52, SLC35A3, ODAD2,
AP5B1, CISD2, LGALS8, DNAH7, PTPN13, BBS7, SOS1, SMARCD3, DPH7, RIIAD1, RPL13, INTS2, ANXA2, EPPK1, ZMPSTE24, USO1, KLHL24, RLIG1, BLTP2, ODAD4, FAM20C, ACY3, VKORC1, LDLR, LMCD1,
CDH17, TADA2B, BCS1L, PANX3, TUFM, COTL1, SEPTIN4, BMP2K, MPND, TYW3, CKB, PRMT6, MMRN2, CACHD1, RADIL, TAS2R16, ZNF219, CAPN1, LIN9, LOC728637, ABHD3, FTH1, LDHD, CDKAL1, FBXL13,
QNG1, NOP9, SREBF1, TNK1, EBF3, CCDC93, SPP1, GRB10, SRD5A3, RAF1, BEX3, CAPN5, RTRAF, ADAMTS6, EIF2B3, DMBT1, FAM209B, TAFA5, IL6, SYPL1, MRPS23, NAA80, FHDC1, LETMD1, ADPRH,
RAB44, CLK2, EML3, EPHA3, SH2D6, APOE, ZNF474, SLC38A10, EMC6, RHOV, FZR1, TTLL10, ZNF296, PTRHD1, CP, BATF2, POLR3K, PLA2G1B, ASCL1, TAS2R60, MROH7, CDK1, NAT1, DYNC1H1, ISOC1,
MRPL20, ADAMTS12, SF3A1, HAUS8, INTS1, RIMKLA, C8orf76, TFPI, TMEM186, TRPC4AP, ZBTB20, NTF4, KATNBL1, MICOS10, EPO, FAM227B, AKR1D1, UPK1B, GIMAP4, HCK, TAP1, QRSL1, TMPRSS11D, DUSP11, PTPN22,
SLC16A4, RCSD1, MRPS5, GHDC, MPZL3, GJB5, SS18, TOP3A, CNPY1, MRC1, C19orf38, TGFB3, IBTK, ARL9, TSEN15, GLRA1, PAG1, TMEM176A, RGS1, CAPRIN1, NANOG, PBX1, NFATC1, DYRK1A, CCDC34,
SERPIND1, MCRIP2, PSEN2, TGFBR2, BBS2, COPS5, COL14A1, ELOF1, RNASE6, PPP1R13B, PKP2, DBX1, MYL9, B3GAT3, TCIRG1, HGFAC, BCKDK, KLHL32, SNX22, EARS2, TAFA4, OSTF1, FAHD1, BRD8, POLDIP3,
ZBTB49, GLMP, TIGD3, PROKR2, FGL1, HOPX, ZBTB7C, SLC4A2, TNN, PLK3, GABARAP, MRPS25, DHX35, CDK5RAP1, SIGLEC9, CCDC85A, LRCH1, DNMT3B, ADRA2C, SAR1B, ZNF652
